# Pds5a (PDS5 cohesin associated factor A)

Organism: Mus musculus
Source: ChIP-Atlas target genes
Method: ChIP-seq peaks within 1 kb of the transcription start site, averaged over public experiments; at most 1,000 genes are listed

Genes ranked by mean peak score (1000):
Denr, Eapp, Gtf3c6, Alyref2, Poldip3, Rdm1, Ptpru, Tti2, Cdk12, Qrich1, Tmem270, Tex14, Ccdc110, Faap20, Ankrd39, Polr2a, Mapk14, Styxl1, Mdh2, Gtf2a1, Slc25a4, Grcc10, Chd9, Sik2, Rbm39,
Scnn1g, Spata20, Snx18, Dusp13, Grik4, Abca14, Prdx1, Mgat5b, Cilk1, Rps19, Clu, H3c6, Lsm11, Scamp5, Cirbp, Hoxc10, Gprc5b, Map4k5, Atl1, Tsen54, Caskin2, Tob1, Gins4, Plcb1, Kcnh1,
Megf10, Pou2f2, Dhx8, Trappc3, Bcl2l1, Snai1, Aadat, Rraga, Gse1, Scgb1c1, Ccdc83, Rad51d, Wdr77, Atp5pb, Rac3, Ccin, Mro, Col23a1, Rprm, Slc36a1, Egr1, Synm, Top1mt, Ankrd6, Dip2b,
Tgfb3, Psmd5, Mtnr1a, Tmem158, Ube2d3, Slc6a4, Apob, Sp2, Timm22, Iscu, Bdnf, Banp, Slc26a8, Marchf7, Ago2, Upk2, Tshr, Rrp9, Parp3, Inhba, Mcm5, 2010003K11Rik, Nog, Myo7a, Acbd4,
Nudt1, Ephb1, Tmem191, Gm11100, Mycn, Tedc1, Katnbl1, Vav2, Snrpe, Mical2, Pdgfra, Haspin, Tafa5, Jund, Slc25a45, Ireb2, Ube2ql1, Hoxb5, Ptpre, Bdh2, Fubp1, Dnajb4, Rhof, Ninj2, Rwdd3,
Trpm3, Atf2, Tmem220, Pxn, Radil, Cfap97d1, Ephb3, Gm6569, Pkp2, Best1, Ahcyl1, Bcl6b, Timcc, Zzz3, Itga9, Lactbl1, Lhfpl7, Islr2, Comtd1, Afmid, Rbm17, Fam53c, Mterf1b, Cemip, Ddx20,
Hoxa5, Srsf7, Sorcs2, Epc1, Irak2, Kmt2b, Zfp54, Uhrf2, Akap11, Lyzl6, Cdc20b, Rab3il1, Hspa4, Chct1, Tmcc2, Pop5, Sh3glb1, Reps1, H3c15, H3c14, Tafa2, H2ac18, Flnb, Cnnm2, H2ac19,
Vps36, Mms22l, Gm8439, Mafb, Tesk1, Smc3, Selenom, Asmt, Nyx, B9d1, Stag1, Plcd3, Ntn5, Hsd17b6, Rpl10a, Tesmin, Nabp1, Stag2, Tlcd1, Rnf150, Rpl7a, Med22, Adra1b, Tfap2c, Ppfia4,
Farp1, Csrp1, Lamp1, Puf60, Npm1, Zfta, Tinf2, Tsc22d1, Calb2, Rai1, Adra1d, Rerg, Mertk, Lig4, Stat6, Ovca2, Dusp23, Sh3rf3, Als2, Wnt9a, Ube2q1, Epb41l4b, Pde2a, Marcksl1, Gdf5,
Dapk3, Parp11, Mterf1a, Ppdpf, Tk1, Ccdc124, Rpl12, Lrsam1, Idnk, Pex10, Slc16a11, Cstdc2, Tcp11, Kctd16, Cdc42ep2, Necab2, Scn3a, H2ax, AI413582, Rab37, Cntfr, Polg2, Hcn1, Phax, Aldh7a1,
Wnt7a, Vps18, Senp3, Kifc2, Rbm4b, Pcdhga12, Ankfy1, Ntrk2, Meak7, Erlin2, Supt5, Npff, Becn1, Rab32, Rps7, Olfml3, Epb41l4a, Ints14, H3f3b, Kif26a, Pink1, Snx5, Mgme1, Ccdc85a, Psmc4,
Bambi, Piezo1, Pafah2, Eml1, Apmap, Atad2b, Traf5, Vegfa, Ing1, Ttll1, Tmtc2, Dpep2, Zfp746, Fus, Cep85, Adra2b, H3c13, H2bc18, Dock5, Steap1, Parm1, Fntb, Arl4a, Rapgef1, Edrf1,
Gnptab, Npr1, Pds5b, Hjurp, A730008H23Rik, Caprin2, H3c3, Rps3a1, Hook2, Plekhb1, Casp2, Trappc5, Hexim1, Csmd3, Cul5, Hic1, Ddhd2, Ercc6l2, Wbp2, Egr2, Tex19.1, Mlf2, Arl15, Cyhr1, Htr1a,
Setd5, Drd1, H2bc24, H2bc23, H2ac24, H2ac23, Nudt15, H2bc4, H2ac6, H4c17, Zfp638, Fam171a1, Btbd10, Garem1, Nob1, Nr6a1, Pdzd9, Erap1, Dmtn, Klhdc9, Atp5mc2, Fcor, Col6a2, Cdk17, Mettl21a,
Pfn4, Med23, Lpin3, Lsr, Fam187b, Pgcka1, Mest, Ap1m2, Rab27a, Cep164, Tagln, Taf4, Tcf7l1, Lsm14a, Arf3, A630001G21Rik, Csrnp2, Catip, Mllt1, Gm10634, Cd276, Nedd4l, Syt17, Yod1, Nuf2,
Pim1, Pdxdc1, Mpv17l, Limk2, Pdlim7, Trpm5, Ush1g, Tns1, Rufy4, Otop2, Carmil1, Nfkbil1, Atp6v1g2, Alpl, Fam117a, Fbxo43, Odc1, Hoxc5, Slc25a11, Rnf167, Efnb1, Zcwpw2, Azi2, Actb, Wdr38,
Vcf2, Cep135, Tmem14a, Psg16, Coq2, Slc7a5, H2bc11, H2ac11, Rxfp3, Cdk5rap3, Mknk2, Nrg1, Ryr2, Tnfrsf21, Stxbp4, Cox11, Slc2a4, Parl, Flvcr2, Cd164, Sulf2, Cyp11a1, Ankrd44, Eif3f, Apbb2,
Prcp, Ddias, Tmem95, Mrps14, Gnas, Igfbp3, Atp6v0d1, Glipr1l3, Adprhl1, Gm5544, Polr3e, Ndufaf6, Ephb6, Slc38a2, Slc12a9, Fmnl3, Dusp1, Prickle4, Frs3, Dtx4, Adra2a, H4c18, Synj2, Elavl3, Kazald1,
Gypa, Asf1b, Dact3, Ap4e1, Mettl2, Cdh23, Ankle1, Pax2, Ddx24, G3bp1, Socs1, Ppm1j, Plec, Ptpn2, Vta1, Kcnk13, Fgf18, Gnpda1, Nectin1, Aipl1, Slc35b1, Ngdn, Afap1l2, Nppc, Lsm4,
Mycl, Miso1, Calr, Rcc1, Vdac3, Ndufa6, Kcnip2, Cdk9, Tsfm, Golm2, Mc5r, H4c11, Fos, Setd2, Ddx5, Cep95, Btg1, Ramp1, Errfi1, Matr3, Esr2, Calm1, H2bc8, H2ac8, Gad1,
Cep70, Ahcyl2, Lpxn, H4c3, H2bc12, H2ac12, Tctn3, Entpd1, Dynll1, C2cd4b, Ube2l6, Sdk1, Nr1h3, Fgf15, Gng8, Galt, Pts, Lrrc24, C030006K11Rik, C1rb, Gls, Tent5b, Astl, Slc48a1, Eif4a3,
H4c8, Tbc1d9b, C1ra, Gclc, Hmga1b, Hmga1, Gadd45b, Ciao3, Tnfaip8l2, Rhou, Fbxo7, Lacc1, Ccdc122, Scara5, Srgap1, Carmil2, Insig1, Foxs1, Srsf2, Mfsd11, Dlk2, Agbl5, Dctpp1, Rnf43, Ntrk1,
Mrpl17, Lgr6, Lingo1, Ppard, Cyren, Abr, Ptms, Kctd12, Zbtb45, Ubb, Suox, Grm8, Dynlt5, Tmem242, Ccdc88c, Suds3, Spns1, Npy1r, Nat8f4, Smim44, Ldhd, Megf8, Krabd5, Cebpa, Nme6,
Nsfl1c, L3mbtl3, Spock1, Zcchc14, Ltb4r2, H3c10, Enc1, Lrrc45, Cenpx, Cabyr, Tlr2, Thbs3, Fam220a, Rpp30, Rtn4rl1, Rps20, Slc39a13, Slc33a2, Nceh1, Bcl11a, Tfrc, Msantd1, Klf4, Vps37d, Ctnnb1,
Pou2f1, Adamts17, Pcdhb22, Glod5, Lgi4, Glt6d2, Lrig2, Calhm5, Mat2a, Nbn, C1qtnf1, Dnajb9, Haus4, Dzip3, Cip2a, Tpm1, Sema6b, Eif5, Cpe, Tonsl, H4c1, Cfap299, Alkbh7, Ddx47, Basp1,
Prss57, Bms1, Nme1, Spag1, Dop1a, Ascl5, Chrm5, Ppia, Sufu, Actr1a, Zc3h10, Pcp4, Nxn, Sack1d, Myef2, Map3k7, Ror1, Mrpl39, H4c4, Klf7, Taf1c, Zfp51, Mob1a, Adam32, Hsp90aa1,
Efnb2, Rpl26, Sde2, Tcf7l2, Tmem134, Aip, Zfp251, Hsd17b14, Abt1, Olfm1, Trappc2, Ofd1, Mnd1, Rab33b, Endov, T2, Pfkfb3, Mmp17, Pik3r5, Mmaa, Rev1, Nudt17, Dand5, Kmt2a, Psmd11,
Cenpc1, Spata33, Chmp1a, Rtca, Pear1, Crybg1, Alcam, Ctsl, Pkn3, Gm38396, Cbfa2t3, Gfi1b, Cfap100, B3gat2, Gpx8, Zfp52, Grk5, Eif1, Gm3336, Wrap53, Trp53, Rnf19b, Gtf2b, Fam178b, Barx2,
B230219D22Rik, Ppp2cb, Gadd45g, Rsad1, Ccn1, Idh1, Fasn, Med13, Rps2, Rpl18a, Myof, Ap5b1, Rrs1, Cnnm4, Efcab12, Nemp1, Asb4, Atg101, Ipmk, Thbs1, Smco4, Pth2r, Col1a1, N4bp2l2, Nipsnap2,
H3c7, H2bc9, Plekhg2, Nme8, Dido1, Elmo1, Crls1, Tph2, Fzd5, Fimp1, Pcbd2, Cdc5l, P4ha1, Herc1, Ep400, Gdnf, Ndufaf4, Tpgs1, Pigyl, Flrt3, Abca1, Ints6, Dapk2, Gbp3, Dhcr7,
H2bc22, H2ac22, Bmp1, Slbp, Poc1a, Stim1, Znfx1, BC005537, Rpl7l1, BC004004, 5730507C01Rik, Klf2, Lmln, Mafa, Dgat1, H2bc15, H2ac15, Hnrnpab, Dpysl3, Micos10, Ehd2, Amz2, Ark2n, Ttc21b, Gstm1,
Atf4, Stra8, Dagla, Gucy2g, Cdh24, Rpl3, Atp1b2, Socs3, Pdrg1, St8sia1, Rhob, Unc45a, Fabp12, Upf3a, Calm2, Ltbp1, Camk1d, Otos, 1600014C10Rik, Scai, Rps12, Stk32b, Tnni2, Ttc14, Ca2,
Zpbp, Asb16, Scn2a, Syn3, Ptgfr, Itih1, Adgrb2, Trappc3l, Trim65, Plin3, Dkk4, Ablim3, Cnmd, Uba1, Tmsb10, Ctcf, Atp8b5, Apoa2, Slc9a4, Uqcc2, Grb14, Pnp, Adprs, Frg1, Smg5,
Kat6a, Hcrtr1, Eomes, Srsf3, Has2, H3c2, Glce, Sec62, Zfp566, Usp50, Lyrm7, Col27a1, Trex1, Srcap, Mcidas, Srsf10, Cblc, Stk11, Azin1, Cldn1, Gcc1, Trmu, Nop14, Grk4, Rtl9,
Hspa8, Ints7, Grin2b, Dtl, Mphosph9, Ccdc126, Bola3, Mtrfr, Tfap2a, Ect2l, Pabpc1, Clcn4, Sirt1, H2bc13, H2ac13, Glipr2, Trib3, Ifrd1, Deptor, Slc39a10, Nucleolin, Rnpc3, Ttll6, Hspb9, Nsun3,
C1rl, H2az1, Gid8, Hs3st1, H1f2, Taf4b, Cfap77, Rasd1, Srsf5, Sf3b1, Ulk2, Stmp1, Pola2, Alkbh4, Flt3l, Borcs5, Pcna, Atg16l1, H3c1, Igfbp7, Rbm15b, Slc5a3, Ror2, Mylip, Mrps6,
Btg2, 2410002F23Rik, Ciart, Acaa1b, Rpl41, Morn2, Dhx57, Camk2d, Pold1, Slc16a1, Saa3, Ftl1, Zfp97, Rtn4r, Dtwd2, H2bc6, Ccdc71l, Rab13, Dnmbp, Ube2e3, Gli1, Cpeb1, Dusp5, Dennd4b, Ubc,
Samd9l, Rnd3, Atmin, Zswim7, Ttc19, Hs1bp3, Cdk6, Atp5f1d, Nptx2, Ndufv1, Inka1, Gtf2h2, Glipr1l1, Ncoa4, Faf2, Klhl24, H4c9, Klf6, Nectin2, Pex7, Tap2, Snapin, Pcdhgb7, Gadd45a, Atp2c1,
Pgam5, Cbln2, Oma1, Atxn3, Mfhas1, Ing5, Or2c1, Fzd8, Vps35l, Slc9a1, Ppp1r10, Hapln2, Rps28, Neto2, Ndufa7, Cntrl, Lrrk1, Cacybp, Sbk2, Arid5a, Fam171a2, Slc35e4, Taf15, Arc, Zfp868,
Mob3b, Armc5, Zfp696, Pcdhgb8, Pcid2, Cul4a, Tnrc6c, Nptn, Ccdc42, Med11, Drc12, Tas1r1, Nol9, Trabd2b, Mrps18b, Thbd, Wnt11, Lsamp, Impdh2, Garem2, Cutc, Cox15, Jade1, Csk, Slc5a5
